Organism: Homo sapiens
Source: Enrichr library BioPlex 2017
Set type: proteins that physically interact with the named protein or belong to its complex
Resource: http://bioplex.hms.harvard.edu/

Genes (72):
FBLN1, LAMA3, NID2, CTSF, EOGT, CACNA2D2, ITGA4, PCDHGB1, RPL28, LAMA5, BMP7, ADAM9, LRP1B, EGFR, SUSD1, GALNT18, CHST10, PCDHGB4, ARSA, INSR, CCDC102A, TMEM67, DCBLD2, MANBA, ITGA8,
LYPD1, ERO1B, ANKRD46, GALNS, UBR3, AMIGO3, ATRN, PTPRU, ZNF3, POGLUT1, ARSG, LGALS8, CD109, LAMB2, PLXNA2, ARSB, P3H3, CACNA2D1, ECE1, MMP26, ARSK, LGALS9, SCARB1, MAN2A2, WNT5A,
LAMB1, LRIG1, TCTN2, TMPRSS11B, DNAJB9, HYAL2, BCHE, DEFA5, CERCAM, COL6A1, COL6A2, CNTNAP3, PCSK5, AMIGO1, MICA, CES3, LGALS3, PXDN, NPC1, TUFM, POFUT4, SCARB2

Set: PTPRK
